Organism: Mus musculus
Source: Alliance of Genome Resources curated wild-type expression
Aspect: anatomical structure

Genes expressed here (28):
- Aldh1a2 (aldehyde dehydrogenase family 1, subfamily A2): (TS15, RNA in situ) PMID:15739227
- Atoh8 (atonal bHLH transcription factor 8): (TS17, RNA in situ) PMID:25578518
- Bmp4 (bone morphogenetic protein 4): (TS15, RNA in situ) PMID:7579524; (TS14, RNA in situ) PMID:1893873
- Ccbe1 (collagen and calcium binding EGF domains 1): (TS14, RNA in situ) PMID:22252499
- Cdh2 (cadherin 2): (TS14, immunohistochemistry) PMID:42281473
- Ctnnb1 (catenin beta 1): (TS14, immunohistochemistry) PMID:42281473
- Fgf10 (fibroblast growth factor 10): (TS14, RNA in situ) PMID:42281473
- Foxf1 (forkhead box F1): (TS15, RNA in situ) PMID:9486531
- Hoxc8 (homeobox C8): (TS15, immunohistochemistry) PMID:9723177
- Hoxd8 (homeobox D8): (TS15, RNA in situ) PMID:1982431
- Hoxd9 (homeobox D9): (TS15, RNA in situ) PMID:2569970
- Ifitm3 (interferon induced transmembrane protein 3): (TS14, immunohistochemistry) PMID:23639725
- Kit (Kit proto-oncogene receptor tyrosine kinase): (TS15, RNA in situ) PMID:1699718
- Msx1 (msh homeobox 1): (TS15, knock-in reporter) PMID:9256350
- Mtf2 (metal response element binding transcription factor 2): (TS14, RNA in situ) PMID:17266133
- Ndrg2 (N-myc downstream regulated gene 2): (TS17, immunohistochemistry) PMID:22819676; (TS17, RNA in situ) PMID:22819676
- Pitx1 (paired-like homeodomain transcription factor 1): (TS15, RNA in situ) PMID:9226452
- Pitx2 (paired-like homeodomain transcription factor 2): (TS15, knock-in reporter) PMID:17166778; (TS14, RNA in situ) PMID:10021341; 1 more
- Prkcz (protein kinase C, zeta): (TS14, immunohistochemistry) PMID:42281473
- Prrx1 (paired related homeobox 1): (TS15, RNA in situ) PMID:7577675; (TS14, RNA in situ) PMID:7577675
- Prrx2 (paired related homeobox 2): (TS15, RNA in situ) PMID:7577675; (TS14, RNA in situ) PMID:7577675
- Tbx15 (T-box 15): (TS17, RNA in situ) PMID:20129917
- Tbx4 (T-box 4): (TS17, RNA in situ) PMID:20129917
- Tbx5 (T-box 5): (TS14, RNA in situ) PMID:42281473
- Tbx6 (T-box 6): (TS17, RNA in situ) PMID:20129917
- Tle3 (transducin-like enhancer of split 3): (TS16, RNA in situ) PMID:8989517
- Tle4 (transducin-like enhancer of split 4): (TS14, RNA in situ) PMID:8892234
- Twist1 (twist basic helix-loop-helix transcription factor 1): (TS15, RNA in situ) PMID:10079236; (TS15, RNA in situ) PMID:1840517

Structure: mesenchyme derived from somatopleure
Identifier: EMAPA:16410
Parent terms: part of mesenchyme derived from lateral plate
